Myeloproliferative disorder
Homo sapiens, Human Phenotype Ontology gene annotations

Proliferation (excess production) of hemopoietically active tissue or of tissue which has embryonic hemopoietic potential.

Identifier: HP:0005547
Parent terms: is a Leukemia
Child terms with annotated genes: Transient myeloproliferative syndrome (1)

Genes with this phenotype in their diseases (14):
- ABL1 (ABL proto-oncogene 1, non-receptor tyrosine kinase): Chronic myeloid leukemia (ORPHA:521, obligate)
- ALAD (aminolevulinate dehydratase): Porphyria due to ALA dehydratase deficiency (ORPHA:100924, occasional)
- ASXL1 (ASXL transcriptional regulator 1): Systemic mastocytosis with associated hematologic neoplasm (ORPHA:98849, frequent)
- BCR (BCR activator of RhoGEF and GTPase): Chronic myeloid leukemia (ORPHA:521, obligate)
- CALR (calreticulin): myelofibrosis (OMIM:254450)
- GATA2 (GATA binding protein 2): GATA2 deficiency spectrum (ORPHA:228423, occasional)
- JAK2 (Janus kinase 2): myelofibrosis (OMIM:254450)
- KIT (KIT proto-oncogene, receptor tyrosine kinase): Systemic mastocytosis with associated hematologic neoplasm (ORPHA:98849, frequent)
- MPL (MPL proto-oncogene, thrombopoietin receptor): myelofibrosis (OMIM:254450)
- PDGFRA (platelet derived growth factor receptor alpha): hypereosinophilic syndrome (OMIM:607685)
- RUNX1 (RUNX family transcription factor 1): Chronic myeloid leukemia (ORPHA:521, obligate)
- SH2B3 (SH2B adaptor protein 3): myelofibrosis (OMIM:254450)
- SRSF2 (serine and arginine rich splicing factor 2): Systemic mastocytosis with associated hematologic neoplasm (ORPHA:98849, frequent)
- TET2 (tet methylcytosine dioxygenase 2): Systemic mastocytosis with associated hematologic neoplasm (ORPHA:98849, frequent)

Genes in whose patients this phenotype was looked for and not seen (1):
- ITPR3 (inositol 1,4,5-trisphosphate receptor type 3): immunodeficiency 133 (OMIM:621254, 0/1)

Further genes annotated to more specific terms (1):
- GATA1 (GATA binding protein 1)
